HDX
Homo sapiens, miEAA, miRTarBase mature

microRNAs (10):
hsa-miR-185-5p hsa-miR-4306 hsa-miR-4493 hsa-miR-4635 hsa-miR-4644 hsa-miR-605-3p hsa-miR-6126 hsa-miR-652-5p hsa-miR-6864-5p hsa-miR-6888-5p
